GO term: startle response
Species: Rattus norvegicus
Database: Gene Ontology annotations
Description: An action or movement due to the application of a sudden unexpected stimulus.
Identifier: GO:0001964
Parent terms: is a response to external stimulus; is a neuromuscular process
Child terms with annotated genes: prepulse inhibition (20)
Aspect: biological process
Evidence codes: IEA electronic annotation; IMP mutant phenotype; ISO sequence orthology; ISS sequence or structural similarity

Genes annotated directly (10):
- Kcna1 (potassium voltage-gated channel subfamily A member 1): involved in, IMP PMID:22206926; ISO
- Cntnap2 (contactin associated protein 2): involved in, IMP PMID:30126973
- Npas1 (neuronal PAS domain protein 1): acts upstream of or within, ISO | involved in, IEA
- Glrb (glycine receptor, beta): involved in, IEA; ISO; ISS PMID:8717357
- Ucn (urocortin): involved in, IEA; ISO
- Kcnh1 (potassium voltage-gated channel subfamily H member 1): involved in, IMP PMID:24284010
- Tuba1a (tubulin, alpha 1A): involved in, ISO
- Npas3 (neuronal PAS domain protein 3): acts upstream of or within, ISO | involved in, IEA
- Glra1 (glycine receptor, alpha 1): acts upstream of or within, ISO | involved in, ISO; ISS PMID:2155780
- Npr2 (natriuretic peptide receptor 2): involved in, ISO

Genes annotated directly: acts upstream of or within, ISO (15):
Chd8 Comt Csmd1 Drd2 Fabp7 Gabrb3 Grin1 Grin2a Grin2b Grin2d Mecp2 Pcdh15 Penk Prkn Slitrk6

Shown not to apply (4):
- Drd1 (dopamine receptor D1): acts upstream of or within, ISO
- Drd2 : acts upstream of or within, ISO
- Grin2a : acts upstream of or within, ISO
- Grin2c (glutamate ionotropic receptor NMDA type subunit 2C): acts upstream of or within, ISO

Further genes annotated to more specific terms (15):
Adora2a, Aph1b, Bace1, Ctnna2, Dbn1, Drd3, Drd4, Dvl1, Grid2, Grin3a, Mdga1, Nlgn3, Nrxn1, Pten, Slc6a3
